intrinsic apoptotic signaling pathway
Caenorhabditis elegans, Gene Ontology annotations

The series of molecular signals in which an intracellular signal is conveyed to trigger the apoptotic death of a cell. The pathway starts with reception of an intracellular signal (e.g. DNA damage, endoplasmic reticulum stress, oxidative stress etc.), and ends when the execution phase of apoptosis is triggered. The intrinsic apoptotic signaling pathway is crucially regulated by permeabilization of the mitochondrial outer membrane (MOMP).

Identifier: GO:0097193
Synonyms: intrinsic apoptotic pathway; intrinsic apoptotic signalling pathway; mitochondrial-mediated apoptotic pathway
Parent terms: is a intracellular signal transduction; is a apoptotic signaling pathway
Child terms with annotated genes: intrinsic apoptotic signaling pathway in response to DNA damage (13); intrinsic apoptotic signaling pathway by p53 class mediator (7)
Aspect: biological process
Evidence codes: IEA electronic annotation

Genes annotated directly (1):
- Y39B6A.34 (APOPT family protein Y39B6A.34, mitochondrial;COA8 family protein Y39B6A.34, mitochondrial): involved in, IEA

Further genes annotated to more specific terms (14):
- uri-1 (Unconventional prefoldin RPB5 interactor)
- gen-1 (GEN1 Holliday junction resolvase homolog)
- cbp-1 (Protein cbp-1)
- akt-1 (Serine/threonine-protein kinase akt-1)
- ape-1 (Apoptotic enhancer 1 protein)
- tank-1 (Poly)
- ced-9 (Apoptosis regulator ced-9)
- mrt-2 (Cell cycle checkpoint protein RAD1 homolog mrt-2)
- rad-51 (DNA repair protein RAD51 homolog)
- ced-13 (uncharacterized protein)
- sir-2.1 (NAD-dependent protein deacetylase sir-2.1)
- cep-1 (Transcription factor cep-1)
- prmt-5 (Protein arginine N-methyltransferase 5)
- msh-2 (DNA mismatch repair proteins mutS family domain-containing protein)
